TAF1 (TATA-box binding protein associated factor 1)
Homo sapiens, TFLink, small-scale evidence

Targets (8):
- AR (androgen receptor): chromatin immunoprecipitation assay, inferred by curator [GTRD, ReMap, TRRUST]; PMID 20181722, 29087512, 29126285, 27924024
- CDKN1A (cyclin dependent kinase inhibitor 1A): chromatin immunoprecipitation assay, inferred by curator [GTRD, ReMap, TRRUST]; PMID 17996705, 29087512, 29126285, 27924024
- LRIG2 (leucine rich repeats and immunoglobulin like domains 2): chromatin immunoprecipitation assay, inferred by curator [GTRD, ReMap, TRRUST]; PMID 29087512, 22721266, 29126285, 27924024
- RPL31 (ribosomal protein L31): chromatin immunoprecipitation assay, inferred by curator [GTRD, IntAct_via_DoRothEA]; PMID 27924024, 17884155, 24234451
- RPL34 (ribosomal protein L34): chromatin immunoprecipitation assay, inferred by curator [GTRD, IntAct_via_DoRothEA, ReMap]; PMID 27924024, 29126285, 17884155, 24234451
- RPS10 (ribosomal protein S10): chromatin immunoprecipitation assay, inferred by curator [GTRD, IntAct_via_DoRothEA, ReMap]; PMID 27924024, 29126285, 17884155, 24234451
- SRC (SRC proto-oncogene, non-receptor tyrosine kinase): chromatin immunoprecipitation assay, inferred by curator [GTRD, ReMap, TRRUST]; PMID 14993269, 29087512, 29126285, 27924024
- TBP (TATA-box binding protein): chromatin immunoprecipitation assay, inferred by curator [GTRD, ReMap, TRRUST]; PMID 29087512, 29126285, 27924024, 16858867
